# DNA ligation involved in DNA repair

Organism: Homo sapiens
Source: miEAA, miRPathDB GO Biological process mature

microRNAs (3):
hsa-let-7a-2-3p, hsa-let-7g-3p, hsa-miR-374c-3p
